Organism: Candida albicans SC5314
Source: Gene Ontology annotations
Aspect: biological process
Evidence codes: IEA electronic annotation

Genes annotated directly (1):
- HOF1 (formin-binding protein): acts upstream of or within, IEA

Further genes annotated to more specific terms (2):
CAALFM_C703480WA, KIN2

GO term: establishment of bipolar cell polarity
The specification and formation of bipolar intracellular organization or cell growth patterns. Bipolar organization is the organization that is a mirror image along an axis from a plane.
Identifier: GO:0061171
Parent terms: is a establishment of cell polarity
Child terms with annotated genes: cell growth mode switching, monopolar to bipolar (2)
